3MC syndrome 2
Mus musculus, Alliance of Genome Resources disease annotations

A 3MC syndrome that has material basis in autosomal recessive inheritance of homozygous mutation in the collectin subfamily member 11 gene (COLEC11) on chromosome 2p25.

Identifier: DOID:0060576
Synonyms: 3MC2; Carnevale Krajewska Fischetto syndrome; Carnevale Syndrome; COLEC11-RELATED CONDITION; oculo-skeletal-abdominal syndrome; OSA Syndrome
Parent terms: is a 3MC syndrome; is a ptosis; is a cryptorchidism; is a strabismus; is a Congenital Hip Dislocation
Evidence codes: IEA electronic annotation

Associated genes (1):
- Colec11 (collectin sub-family member 11): implicated via orthology, IEA based on COLEC11 (Hsa)
